# lagging mitotic chromosomes, with complete sister chromatid separation

Organism: Schizosaccharomyces pombe
Source: PomBase single-locus phenotype annotations

A cellular process phenotype observed in the vegetative growth phase of the life cycle in which sister chromatids do not move towards the spindle poles at the same time during mitosis prior to completion of chromosome segregation. Although one or more chromosomes remain distant from the spindle pole after the bulk of the DNA has separated, mitotic sister chromatid segregation does eventually go on to complete separation of chromosomes.

Genes whose perturbation gives this phenotype (10):
- ask1 (DASH complex subunit Ask1): ask1delta (deletion, microscopy) PMID:20624975
- bir1 (survivin Bir1): bir1-1 (amino_acid_mutation, Not assayed or wild type, microscopy) PMID:11861551; bir1+ (wild_type, Knockdown, microscopy) PMID:11861551
- csm1 (microtubule-site clamp monopolin complex subunit Csm1/Pcs1): csm1delta (deletion, microscopy) PMID:17627824
- dam1 (DASH complex subunit Dam1): dam1delta (deletion, microscopy) PMID:24239120
- dcn1 (neddylation protein Dcn1): dcn1delta (deletion, microscopy) PMID:28455357
- dhc1 (dynein heavy chain, minus-end directed microtubule motor Dhc1): dhc1delta (deletion, microscopy) PMID:17561805
- klp5 (kinesin-8 family plus-end directed microtubule motor Klp5): klp5delta (deletion, microscopy) PMID:27146110; klp5delta (deletion, microscopy) PMID:24239120
- klp6 (kinesin-8 family plus-end directed microtubule motor Klp6): klp6delta (deletion, microscopy) PMID:27146110; klp6delta (deletion, microscopy) PMID:24239120
- mad2 (mitotic spindle checkpoint protein Mad2): mad2delta (deletion, microscopy) PMID:28455357
- mde4 (microtubule-site clamp monopolin complex subunit Mde4): mde4delta (deletion, microscopy) PMID:17627824

Further genes annotated to more specific terms (3):
- chp1 (heterochromatin (HP1) family chromodomain protein Chp1)
- cid12 (poly(A) polymerase Cid12)
- alp13 (Clr6 histone deacetylase complex, chromodomain subunit Alp13/Eaf3)

Identifier: FYPO:0004101
Synonyms: chromosome segregation defects, lagging mitotic chromosomes, with complete sister chromatid separation; lagging chromosomes, with complete sister chromatid separation, during vegetative growth; lagging mitotic chromosomes, with complete chromosome separation; lagging mitotic sister chromatids, with complete sister chromatid separation
Parent terms: is a lagging mitotic chromosomes
Child terms with annotated genes: abnormal mitotic sister chromatid segregation with lagging chromosomes, complete sister chromatid separation, and decreased rate of mitotic spindle elongation (3)
